# Perianal Fistula

Organism: Homo sapiens
Source: Harmonizome dataset DisGeNET Gene-Disease Associations
Set type: disease
Association: gene-disease associations curated from genetic association studies
Measurement: genetic association by data aggregation from genome-wide association and other genetic association studies

Genes (7):
- BRAF (B-Raf proto-oncogene, serine/threonine kinase)
- HLA-DRB1 (major histocompatibility complex, class II, DR beta 1)
- IL1RN (interleukin 1 receptor antagonist)
- MMP9 (matrix metallopeptidase 9)
- NOD2 (nucleotide binding oligomerization domain containing 2)
- TNF (tumor necrosis factor)
- TNFSF15 (TNF superfamily member 15)

Link: https://www.disgenet.org/browser/0/1/0/C0267561
